# absorptive, large intestine

Organism: Homo sapiens
Source: Human Reference Atlas ASCT+B tables
Organ: large intestine
References: PMID:32814826 PMCID:PMC7438495; https://doi.org/10.1038/s42003-020-01181-z

Gene markers (2):
- BEST4 (bestrophin 4)
- keratin 20

Protein markers (2):
BEST4, keratin 20

Located in: epithelium
